# superficial stratum of m1B

Organism: Mus musculus (genes given as human orthologs)
Source: Harmonizome dataset Allen Brain Atlas Adult Mouse Brain Tissue Gene Expression Profiles
Set type: tissue
Association: gene-tissue associations by differential expression of gene across tissues
Measurement: gene expression by in situ hybridization

High expression (227):
LIX1, GUCY2C, ALDH1A1, FOXA1, NTSR1, EN1, SLC6A3, KCND3, CDC6, APBA1, CHRNB3, CST3, ANXA1, KLHL1, SLAIN2, SLC46A2, NTN1, PARM1, SPEM1, LBH, SLC10A4, ANKRD34B, CHRNA1, AKR1B1, CHRNA5,
ISL2, AWAT2, KCNS3, LRRC3B, AGK, LOC100129520, TACR3, EFCAB5, CMBL, DDC, PMS1, MAGEH1, BEND5, TMEM132C, APOE, SDC2, CYP2F1, SLC18A2, LDOC1, ZBTB41, WASF3, VILL, FSCN3, DENND1B, ATP6V1G1,
SEMA6D, CFTR, PAX5, FCHSD1, TP53I13, PRDX2, IQCJ, TMOD2, CLEC4D, CACNA2D2, TIMCC, GFRA1, MSH3, PXMP4, CADPS2, IGSF10, FAM184A, CNTNAP4, COLGALT2, CPXM2, BNIP2, SPSB2, DECR1, RET, CHRNA4,
GPR65, TAF1A, TNFRSF17, RBMS3, VMO1, ICAM4, TTC23L, NTF3, FGF3, CHRM5, IL31RA, PLCXD2, CSHL1, ZDHHC2, CPT1B, CYP11A1, SLC39A4, CCDC63, RNF34, BLOC1S6, TRPC6, ECH1, GABRP, BPNT1, ABCC12,
EEF1E1, CTNNA1, GOLT1B, UGT2A3, VWCE, IL13RA1, DNAAF11, POFUT3, BORA, NDNF, DPPA5, LRRC55, HINT3, RIDA, SPN, PTGER2, STAT6, ZNF707, ERAP1, GCH1, SLITRK4, CDH8, OSBPL11, SPAG1, PLA1A,
PUF60, BPIFB6, INO80C, HGD, CD200R1, DLK1, SPATA19, MMP23B, NTMT1, ARL6IP1, SLCO1B3, PBX3, HSPA4, AGPAT4, RIT1, CD247, TIGAR, BUD23, SHCBP1, F2R, BCS1L, ALDH1L1, MUC20, XIAP, TAGLN3,
SLC17A8, MYOC, SPATS2L, LOC102723903, GYS1, LAMA5, CMKLR1, RBM17, TNN, ZNF618, VASH2, ATG7, FRMD4B, CYTH1, C11orf86, SOX21, TOR1AIP2, TAAR5, ASF1A, CPNE1, SLC27A3, P2RX3, WDR25, TRIM39, MOAP1,
HEXB, ESCO2, PNPLA2, EDDM3B, DRD2, LDHC, PUM3, BPGM, ANGPTL3, NKAIN4, VWA1, AHNAK, CCDC83, SLC10A1, FGL2, CLSTN2, ATAT1, POU2F3, ARSK, LAIR1, DHRS1, IFFO2, ISG20, SNU13, GOLGA7,
NDC1, RNASE4, SRP14, SLC35G2, DTNB, IAPP, MAGEB16, SOFU1, ANGPTL7, IFITM3, MBOAT1, ATIC, DNTT, SV2A, NKG7, SLC4A9, SYT17, ELOVL6, STYXL1, F13B, MBD5, RRAGA, RAB8A, PRAF2, GNB1L,
LYZL4, P2RY10

Low expression (304):
EEF2KMT, DUSP18, TEX28, WDR54, ZNF800, TNFAIP8, LBR, SHC4, TM2D2, CLDN23, INS, FOXA3, C4orf17, DTWD1, CPA3, FRAS1, CCDC57, CYB5R2, NEK3, GKN1, RBMX, RBFOX1, SLX4IP, GCFC2, GLIPR2,
CENPP, MESP1, ATF1, SPATA22, GPR35, HIF1AN, C19orf67, TRAT1, CAPG, LMNB1, TMEM215, GATC, HBEGF, SKA1, PKP2, NPY2R, SPIB, OMD, TMEM114, TAB2, NPVF, MSRB3, TP73, LIMK1, SLCO6A1,
SLC22A14, TRIM11, OTOF, KCNK7, TOMM34, HUS1B, UHRF2, C7orf25, CBR4, CLEC18B, PUS3, TRIP6, LY96, REG1B, TRIM71, GPRC5A, SEPHS2, ADAMDEC1, LOC730159, FLVCR1, CDK6, IL18RAP, SUMO3, SLC12A4, FER1L5,
CBL, CDC26, ACAP3, RNFT1, SLURP1, TMEM273, GALNT4, ORC2, ISG20L2, TNFSF8, PTPRR, MYCL, TRPV2, RTN4RL2, CLOCK, FRRS1L, CBFB, MDGA2, TBP, FNDC3B, QTRT2, TRIM8, RNF41, FKTN, GOLGA7B,
ADRA2B, CES5A, DYNC2I1, EFCC1, HSF1, COX18, SEC24D, MSL1, GPATCH2L, DENND4C, PCDHA13, FAM107A, G2E3, SYCP1, HIVEP3, ZFP90, TOPORS, PLPPR1, GSTM2, PLK5, ZNF274, ELAPOR2, RWDD3, CHST14, CELF5,
NKAIN2, ZNF616, GKN2, VEGFC, TRIO, ZNF394, PRKCQ, RFTN2, EOMES, LRRIQ1, LIPT2, MEIOB, PRKD1, STXBP5L, NUDT22, CFAP52, NUP107, POLR2G, ARL5B, CDHR4, NDC80, THRB, CTRB2, GAB3, IFI44L,
KNL1, STPG3, DMXL1, PPP3CA, CA11, MAFB, JPT2, OXT, ZNF516, SLCO5A1, PLIN1, MRPL57, BAZ1A, VSIG10L, IRF4, SLC10A5, TNNT2, STIL, TLE4, PKP3, SRSF7, MEIG1, ABTB1, SAPCD2, TBK1,
COX7A1, ITPR3, PHETA2, PHF6, TBX4, USP36, RAB3D, GNA14, SF3B1, DLG5, MARCHF9, ZNF729, PRDM10, CYTH2, PCGF5, GOLGA2, CTSG, RILP, NPM3, TBC1D21, DRC9, S100A13, SMOX, MPHOSPH10, CNOT8,
RFX6, CSPP1, EIF2AK1, CKAP2, LCN6, METAP1, REN, GMNC, IFIT2, SEMA3A, SPAG6, MAP3K14, YBX2, RUNX3, C21orf91, STIM2, FCGR1A, DNAAF3, SPOCK1, PGLS, KRT82, SYNDIG1, SLC11A1, MZF1, CIB1,
NFAM1, RELN, CHP2, FIBCD1, HOXB3, CCDC121, RAPGEF2, GALNT16, PLCB2, ZNF771, CATSPERG, TMED6, ADAM21, YIPF3, TMEM41A, TNS4, LRFN2, ZBTB16, NPPC, KSR1, ID2, AMBP, TDO2, NRCAM, GCC2,
XDH, DGKD, RBM44, TCTN2, ARHGAP5, CENPH, MSL2, CCDC146, ZC3H11A, RTL5, KIF21B, ZDHHC21, CKLF, WDR64, GNPTAB, SS18, FAM228B, TBL1X, UBE2E1, MYBPC1, MGA, RNF111, GNA12, MROH9, STAG3,
AASDH, GON4L, MYO9B, ERBIN, GDA, FABP1, CHAC2, C1orf146, SH3GL1, UMODL1, GEN1, ARHGEF28, ZNF316, WDR82, SPRED2, CPB1, RALGAPB, AR, DSG2, ZKSCAN2, MEPE, DNMT1, COG4, WNT10A, MTMR3,
SLCO4C1, FSTL4, OVGP1, CACNA2D4
